Gene set: PMC6547541-13059 2019 1713 MOESM2 ESM.xlsx-Eig DN-Unnamed 75
Species: Homo sapiens
Database: Enrichr library Rummagene signatures
Study: PMC6547541
Set type: gene sets mined from supplementary tables of open-access papers
Resource: https://rummagene.com/

Labelled down (15):
- TNFRSF10B (TNF receptor superfamily member 10b)
- TRIM31 (tripartite motif containing 31)
- TCF3 (transcription factor 3)
- ZBTB7B (zinc finger and BTB domain containing 7B)
- TNFRSF10C (TNF receptor superfamily member 10c)
- TRAF4 (TNF receptor associated factor 4)
- WWC1 (WW and C2 domain containing 1)
- TNFRSF10D (TNF receptor superfamily member 10d)
- VTN (vitronectin)
- TNFRSF10A (TNF receptor superfamily member 10a)
- TMEM220 (transmembrane protein 220)
- SHANK2 (SH3 and multiple ankyrin repeat domains 2)
- TLR3 (toll like receptor 3)
- TP53I11 (tumor protein p53 inducible protein 11)
- TTC7A (tetratricopeptide repeat domain 7A)
